Set: hemolysis
Species: Mus musculus (genes given as human orthologs)
Database: Harmonizome dataset MPO Gene-Phenotype Associations
Link: http://www.informatics.jax.org/searches/Phat.cgi?id=MP:0010163
Set type: phenotype
Association: gene-phenotype associations from phenotyping studies of knockout mice
Measurement: association by various assays depending on phenotype

Genes (28):
- ABCG5 (ATP binding cassette subfamily G member 5)
- ADD2 (adducin 2)
- AMPD3 (adenosine monophosphate deaminase 3)
- ANK1 (ankyrin 1)
- AQP9 (aquaporin 9)
- ATP4A (ATPase H+/K+ transporting subunit alpha)
- BNIP3L (BCL2 interacting protein 3 like)
- DMTN (dematin actin binding protein)
- EIF2AK1 (eukaryotic translation initiation factor 2 alpha kinase 1)
- EXOC6 (exocyst complex component 6)
- FECH (ferrochelatase)
- GPI (glucose-6-phosphate isomerase)
- KCNN4 (potassium calcium-activated channel subfamily N member 4)
- KLF1 (KLF transcription factor 1)
- LCAT (lecithin-cholesterol acyltransferase)
- MAN2A1 (mannosidase alpha class 2A member 1)
- NCKAP1L (NCK associated protein 1 like)
- NEK1 (NIMA related kinase 1)
- PFKM (phosphofructokinase, muscle)
- PKLR (pyruvate kinase L/R)
- PPP1R15A (protein phosphatase 1 regulatory subunit 15A)
- PRKAA1 (protein kinase AMP-activated catalytic subunit alpha 1)
- RASA3 (RAS p21 protein activator 3)
- SGMS2 (sphingomyelin synthase 2)
- SLC11A2 (solute carrier family 11 member 2)
- SLC4A1 (solute carrier family 4 member 1 (Diego blood group))
- SPTA1 (spectrin alpha, erythrocytic 1)
- SPTB (spectrin beta, erythrocytic)
